Phenotype: resistance to chemicals: decreased (caffeine)
Species: Nakaseomyces glabratus CBS 138
Database: Candida Genome Database phenotype annotations
Parent terms: is a resistance to chemicals: decreased

Genes whose perturbation gives this phenotype (6):
- ERG6 (sterol 24-C-methyltransferase): null, haploid, classical genetics PMID:36047961
- VPS34 (phosphatidylinositol 3-kinase VPS34): null, haploid, classical genetics PMID:25223215
- VPS15 (ubiquitin-binding serine/threonine protein kinase VPS15): null, haploid, classical genetics PMID:25223215
- RSC3 (Rsc3p): null, haploid, classical genetics PMID:24657903
- RSC30 (Rsc30p): null, haploid, classical genetics PMID:24657903
- YPS1 (pepsin-like aspartic protease): null, haploid, classical genetics PMID:17456602
